TCMDC-124573
Homo sapiens, DGIdb

Targets (5):
- ATAD5 (ATPase family AAA domain containing 5): DTC
- HTT (huntingtin): DTC
- KCNH2 (potassium voltage-gated channel subfamily H member 2): DTC
- SMAD3 (SMAD family member 3): DTC
- TAAR1 (trace amine associated receptor 1): DTC
